microRNA set: AC007679.3
Species: Homo sapiens
Database: miEAA, NPInter mature

microRNAs (11):
hsa-miR-320d, hsa-miR-375-3p, hsa-miR-6884-5p, hsa-miR-154-3p, hsa-miR-758-3p, hsa-miR-3118, hsa-miR-320b, hsa-miR-320c, hsa-miR-4429, hsa-miR-361-3p, hsa-miR-134-5p
